HOXB3 (homeobox B3)
Homo sapiens, ChEA3 tissue library, all tissues

Content: genes co-expressed with the factor in samples of this tissue

Co-expressed genes (300):
HOXB8, HOXB6, BMI1, HOXB5, HOXB9, URAD, HOXB4, TRAV22, AC009336.19, BAHCC1, CHRFAM7A, NRIP1, HOXB2, PKD1P1, INPPL1, MYO15B, HOXA5, DDX3X, RP11-1212A22.1, IDUA, LENG8, POP1, SRCAP, SRRM2, CIC,
RP11-958N24.1, HOXC4, CTSO, TNRC18, SMC1A, ATP8A2P1, RP11-642E20.3, PKD1, WASH5P, HOXD4, NUMA1, PRKD3, AC003080.4, ATN1, PKD1P6, CRACR2B, MRPS30, LTBP3, NPIPA1, PRR12, PRRC2A, CICP14, KDM5C, CASP8AP2, ATXN2L,
ANKRD30A, SF3A2, BRD2, NCOR2, HCFC1, HNRNPA1P16, HMCN2, HNRNPUL1, MAPK8IP3, TFCP2, MAST2, ZSWIM8, TSC2, PILRB, SNRNP70, SLC25A29, C1QTNF3-AMACR, HOXA9, SHROOM1, ACIN1, KMT2B, DVL3, CYBRD1, SAMD4B, FOXC1,
KLHL17, HOXD10, FAM193B, PRRC2B, RBBP8NL, HOXA4, ZMIZ2, HOXA6, FBRS, ZBTB22, MCM3AP, GOLGA8N, NFE2L3, PCGF3, RAI1, MEF2A, HOXD3, HOXA10, IDSP1, UBR4, MLXIP, GSE1, NPM1P11, SF1, UBE2E1,
TAOK2, DNM2, ASXL1, MEOX2, EP400, NEURL4, INSRR, IRS4, MPRIP, TMEM259, TLE2, TRRAP, SPEN, MLLT6, TNS2, NR2C2, CIZ1, PKD1P5, SYMPK, HDAC7, RERE, TNK2, HOXA3, DDX17, SCAF1,
HNRNPL, D2HGDH, ERF, PNPLA7, PLXNA3, ARHGAP33, TUBGCP6, MDC1, AC138969.4, PLXNB2, RP11-69M1.4, LRRC37A4P, SUPT6H, CELSR3, CHD3, MAN2C1, RP6-24A23.6, SELENON, CRAMP1, MAZ, CCDC14, CLK2, CNOT3, PHF2, INTS1,
CAPN15, ZNF865, CCDC187, LTBP4, EML3, HUWE1, RUNX1, PCBP2, ZMIZ1, ACTN4, LZTS2, PPP1R12C, RP11-124L9.2, POM121, ZNF703, CCDC154, HECTD4, ABL1, LMNTD2, BAZ2A, LDB1, MED13L, WDR90, KMT2D, HOXD9,
ZDHHC8, AKT2, CLASRP, MTA1, HEATR5A, NBPF1, BCOR, FAAP100, H1-10, ANKRD52, GOLGA8A, SIN3B, RHBDF1, SLC5A7, ENGASE, HOXA7, AKT1, PNPLA2, MBD6, MTCL2, UBP1, FBXL19, ILF3, TRIOBP, BTBD2,
PIEZO1, INF2, TTLL3, FAM27E3, TAF1C, PDPR, SETD1A, SH3GLB2, ACAP3, SLC4A2, ANAPC2, SFPQ, PER1, NSD2, ARFGAP1, REXO1, MXRA8, ADAMTS14, HP1BP3, KDM3A, AMOTL1, CABIN1, SH3PXD2A, ESYT2, NUTM2D,
HERC2P2, MUC6, SLC12A4, GRP, FBRSL1, POLE, DDX11, MED15, CROCC, DGCR8, ZKSCAN8, CPSF7, PLXNB1, SP1, TRIO, RP11-497H16.5, ADGRA2, RUSF1, FOXP4, SYNGAP1, DDX39B, SGSM2, OSBPL5, ZNF664, LPIN1,
ZC3H7B, ARHGEF2, WDFY1, ZNF609, SORBS3, PDPK2P, HOXC6, WASH2P, WASH7P, ULK1, FHIP2B, BLTP2, AKAP8L, KDM3B, MLPH, H2AJ, NFIC, POLR2A, SCARF2, CREBBP, SKI, MYO1C, PPP6R1, STT3B, CAT,
CPSF1, INTS3, WHRN, NYNRIN, RP11-1319K7.1, RP11-195E2.2, GANAB, SUPT5H, U2AF2, SIX1, STK33, CAPNS1, ADCY6, MICAL3, RP11-256K7.1, CRISPLD1, TBC1D2B, HNRNPU, KLHL15, NEURL1B, SUGP2, CSPG4P13, HERC2, RBM33, PHRF1
